# fertilization

Organism: Bos taurus
Source: Gene Ontology annotations
Aspect: biological process
Evidence codes: IBA biological aspect of ancestor; IEA electronic annotation; ISS sequence or structural similarity

The union of gametes of opposite sexes during the process of sexual reproduction to form a zygote. It involves the fusion of the gametic nuclei (karyogamy) and cytoplasm (plasmogamy).

Genes annotated directly (6):
- SPATA46 (spermatogenesis associated 46): involved in, IBA
- ACTL9 (actin like 9): involved in, ISS; IEA
- RIMBP3B (RIMS binding protein 3B): involved in, IBA; IEA
- CATSPER2 (cation channel sperm associated 2): involved in, IBA
- ACTL7A (actin like 7A): involved in, ISS; IEA
- FAM170B (family with sequence similarity 170 member B): involved in, IBA

Genes annotated directly: involved in, IEA (9):
OVCH1, ACRBP, TDRD9, FIMP1, PCSK4, TSSK4, ASTL, OVCH2, SPACA4

Genes annotated directly: involved in, ISS (4):
LYZL4 LYZL6 NELL2 SPESP1

Further genes annotated to more specific terms (67):
- SPACA6 (sperm acrosome associated 6)
- TRPC3 (transient receptor potential cation channel subfamily C member 3)
- AGT (angiotensinogen)
- ITPR1 (inositol 1,4,5-trisphosphate receptor type 1)
- WBP2NL (WBP2 N-terminal like)
- RIMS1 (regulating synaptic membrane exocytosis 1)
- IFTAP (intraflagellar transport associated protein)
- GARIN1B (golgi associated RAB2 interactor 1B)
- WEE2 (WEE2 oocyte meiosis inhibiting kinase)
- LOC101910148 (disintegrin and metalloproteinase domain-containing protein 1a)
- NLRP5 (NLR family pyrin domain containing 5)
- TMEM95 (transmembrane protein 95)
- TRPC7 (transient receptor potential cation channel subfamily C member 7)
- NPM2 (nucleophosmin/nucleoplasmin 2)
- DCST1 (DC-STAMP domain containing 1)
- SOFU1 (sperm-oocyte fusion factor 1)
- SPACA3 (sperm acrosome associated 3)
- EQTN (equatorin)
- PLAT (plasminogen activator, tissue type)
- SPA17 (sperm autoantigenic protein 17)
- A0AAF6YVA9
- ZP4 (zona pellucida glycoprotein 4)
- LOC112445787 (disintegrin and metalloproteinase domain-containing protein 1a-like)
- LOC509761 (hyaluronidase PH-20)
- SYT8 (synaptotagmin 8)
- ZP3 (zona pellucida glycoprotein 3)
- SLC22A16 (solute carrier family 22 member 16)
- SPPL2C (signal peptide peptidase like 2C)
- ADAM2 (ADAM metallopeptidase domain 2)
- SPADH1 (spermadhesin 1)
- TRIM36 (tripartite motif containing 36)
- ZP2 (zona pellucida glycoprotein 2)
- A0AAA9ST46
- RAB3A (RAB3A, member RAS oncogene family)
- HYAL3 (hyaluronidase 3)
- PRSS37 (serine protease 37)
- TRPC2 (transient receptor potential channel 2)
- LOC112442048
- PRND (prion like protein doppel)
- PRSS55 (serine protease 55)
- VDAC2 (voltage dependent anion channel 2)
- ADAM3A
- ADAM18 (ADAM metallopeptidase domain 18)
- TRPC6 (transient receptor potential cation channel subfamily C member 6)
- SPAM1 (sperm adhesion molecule 1)
- PLCZ1 (phospholipase C zeta 1)
- SPADH2 (spermadhesin 2)
- CD9 (CD9 molecule)
- TEX46 (testis expressed 46)
- WASF1 (WASP family member 1)
- LOC518224 (membrane cofactor protein)
- LOC100847151
- FETUB (fetuin B)
- TMEM81 (transmembrane protein 81)
- A0AAA9S9T4
- P82292
- FER1L5 (fer-1 like family member 5)
- ACR (acrosin)
- TNP2 (transition protein 2)
- SPACA5 (sperm acrosome associated 5)
- IZUMO1 (izumo sperm-oocyte fusion 1)
- ZPBP2 (zona pellucida binding protein 2)
- UBAP2L (ubiquitin associated protein 2 like)
- FREY1 (Frey regulator of sperm-oocyte fusion 1)
- CECR2 (CECR2 histone acetyl-lysine reader)
- GLIPR1L1 (GLIPR1 like 1)
- LOC112442047

Identifier: GO:0009566
Synonyms: syngamy
Parent terms: is a reproductive process; part of sexual reproduction
Child terms with annotated genes: single fertilization (74)
